# hosein

Organism: Homo sapiens
Source: Enrichr library Enrichr Users Contributed Lists 2020
Set type: gene lists contributed by users
Resource: https://maayanlab.cloud/Enrichr

Genes (51):
- NME1-NME2 (NME1-NME2 readthrough)
- CCT6A (chaperonin containing TCP1 subunit 6A)
- MAP2K1 (mitogen-activated protein kinase kinase 1)
- HSPE1 (heat shock protein family E (Hsp10) member 1)
- CDKN1A (cyclin dependent kinase inhibitor 1A)
- RHOD (ras homolog family member D)
- CCT3 (chaperonin containing TCP1 subunit 3)
- HMOX1 (heme oxygenase 1)
- EIF5B (eukaryotic translation initiation factor 5B)
- P2RY2 (purinergic receptor P2Y2)
- NME2 (NME/NM23 nucleoside diphosphate kinase 2)
- PLAU (plasminogen activator, urokinase)
- RPL7 (ribosomal protein L7)
- SPP1 (secreted phosphoprotein 1)
- FURIN (furin, paired basic amino acid cleaving enzyme)
- FGF1 (fibroblast growth factor 1)
- RAN (RAN, member RAS oncogene family)
- ITGB2 (integrin subunit beta 2)
- NME2P1 (NME2 pseudogene 1)
- SELE (selectin E)
- TNFRSF1A (TNF receptor superfamily member 1A)
- S100A9 (S100 calcium binding protein A9)
- ENTPD1 (ectonucleoside triphosphate diphosphohydrolase 1)
- CXCR4 (C-X-C motif chemokine receptor 4)
- SPHK1 (sphingosine kinase 1)
- DLG1 (discs large MAGUK scaffold protein 1)
- KIT (KIT proto-oncogene, receptor tyrosine kinase)
- TLR2 (toll like receptor 2)
- HK2 (hexokinase 2)
- MME (membrane metalloendopeptidase)
- PLEK (pleckstrin)
- TFRC (transferrin receptor)
- ASPN (asporin)
- CCT5 (chaperonin containing TCP1 subunit 5)
- TKT (transketolase)
- SERPINE1 (serpin family E member 1)
- EHHADH (enoyl-CoA hydratase and 3-hydroxyacyl CoA dehydrogenase)
- HSPA2 (heat shock protein family A (Hsp70) member 2)
- IL6 (interleukin 6)
- LPL (lipoprotein lipase)
- MSN (moesin)
- CCL5 (C-C motif chemokine ligand 5)
- DDX21 (DExD-box helicase 21)
- RPS3A (ribosomal protein S3A)
- CD44 (CD44 molecule (IN blood group))
- PPP2CB (protein phosphatase 2 catalytic subunit beta)
- EFNB2 (ephrin B2)
- FLNC (filamin C)
- ACTA2 (actin alpha 2, smooth muscle)
- HIF1A (hypoxia inducible factor 1 subunit alpha)
- CCT2 (chaperonin containing TCP1 subunit 2)
